Relations of Homo sapiens GSG1 in curated interaction databases, through Pathway Commons

GSG1 interacts with ARFIP2 (IntAct/BioGRID) [PMID 32296183]; ASAH1 (IntAct/BioGRID) [PMID 26186194, 28514442]; ATF2 (BIND) [PMID 15546613]; BCL6 (BIND) [PMID 15531890]; CREBBP (BIND) [PMID 15616580]; E2F1 (BIND) [PMID 11799066, 11799067]; E2F4 (BIND) [PMID 11799066, 11799067, 15525513, 15782160]; ELP3 (BIND) [PMID 15616580]; ESR1 (IntAct) [PMID 26153859]; FOXO3 (BIND) [PMID 15084260]; FTHL17 (IntAct/BioGRID) [PMID 32296183]; H3-3A (BIND) [PMID 15616580]; H3-3B (BIND) [PMID 15616580]; H3-4 (BIND) [PMID 16025112]; H4C1 (BIND) [PMID 15616580]; H4C11 (BIND) [PMID 15616580]; H4C12 (BIND) [PMID 15616580]; H4C13 (BIND) [PMID 15616580]; H4C14 (BIND) [PMID 15616580]; H4C15 (BIND) [PMID 15616580]; H4C16 (BIND) [PMID 15616580]; H4C2 (BIND) [PMID 15616580]; H4C3 (BIND) [PMID 15616580]; H4C4 (BIND) [PMID 15616580]; H4C5 (BIND) [PMID 15616580].
GSG1 interacts with H4C6 (BIND) [PMID 15616580]; H4C8 (BIND) [PMID 15616580]; H4C9 (BIND) [PMID 15616580]; IL37 (IntAct/BioGRID) [PMID 26186194, 28514442, 33961781]; JUN (BIND) [PMID 15546613]; KMT2A (BIND) [PMID 15960974]; MIEF2 (IntAct/BioGRID) [PMID 32296183]; MYC (BIND) [PMID 12857727]; NCOR1 (BIND) [PMID 15531890]; NCOR2 (BIND) [PMID 15531890]; PITPNC1 (IntAct/BioGRID) [PMID 32296183]; PITX1 (BIND) [PMID 15960973]; RBL2 (BIND) [PMID 15525513]; SDCBP (IntAct/BioGRID) [PMID 32296183]; SMARCA4 (BIND) [PMID 15616580]; SMARCA5 (BIND) [PMID 15616580]; SMG9 (IntAct/BioGRID) [PMID 32296183]; SP1 (BIND) [PMID 15550242]; SSRP1 (BIND) [PMID 15616580]; STAT5A (BIND) [PMID 15735688]; SYT16 (IntAct/BioGRID) [PMID 32296183]; TP53 (BIND) [PMID 15735750, 15897882, 16009130]; TRAF2 (IntAct/BioGRID) [PMID 25416956].